organophosphate ester transmembrane transporter activity
Homo sapiens, Harmonizome dataset GO Molecular Function Annotations

Catalysis of the transfer of organophosphate esters from one side of a membrane to the other. Organophosphate esters are small organic molecules containing phosphate ester bonds. (Gene Ontology, GO_0015605)

Link: http://amigo.geneontology.org/amigo/term/GO:0015605
Set type: molecular function
Association: gene-molecular function associations from curated gene annotations
Measurement: association by literature curation

Genes (18):
- SLC35A3 (solute carrier family 35 member A3)
- SLC35A2 (solute carrier family 35 member A2)
- SLC25A19 (solute carrier family 25 member 19)
- SLC25A36 (solute carrier family 25 member 36)
- SLC35B2 (solute carrier family 35 member B2)
- ABCC11 (ATP binding cassette subfamily C member 11)
- SLC35A5 (solute carrier family 35 member A5)
- SLC35D1 (solute carrier family 35 member D1)
- SLC37A4 (solute carrier family 37 member 4)
- SLC35B1 (solute carrier family 35 member B1)
- SLC35D2 (solute carrier family 35 member D2)
- SLC25A42 (solute carrier family 25 member 42)
- SLC25A6 (solute carrier family 25 member 6)
- SLC25A24 (solute carrier family 25 member 24)
- SLC35A1 (solute carrier family 35 member A1)
- SLC25A33 (solute carrier family 25 member 33)
- SLC35B4 (solute carrier family 35 member B4)
- SLC25A17 (solute carrier family 25 member 17)
